regulation of cytokine production involved in immune response
Mus musculus, Gene Ontology annotations

Any process that modulates the frequency, rate, or extent of cytokine production that contributes to an immune response.

Identifier: GO:0002718
Parent terms: is a regulation of cytokine production; is a regulation of production of molecular mediator of immune response
Regulates: regulates cytokine production involved in immune response
Child terms with annotated genes: negative regulation of cytokine production involved in immune response (23); positive regulation of cytokine production involved in immune response (74); regulation of T cell cytokine production (41); regulation of natural killer cell cytokine production (8); regulation of dendritic cell cytokine production (17); regulation of macrophage cytokine production (16); regulation of mast cell cytokine production (5)
Aspect: biological process
Evidence codes: IBA biological aspect of ancestor; IEA electronic annotation; IGI genetic interaction; IMP mutant phenotype; ISO sequence orthology

Genes annotated directly (4):
- Atg5 (autophagy related 5): acts upstream of or within, IMP PMID:22710871
- Pkp3 (plakophilin 3): involved in, IMP PMID:26173741
- Tnfrsf1b (tumor necrosis factor receptor superfamily, member 1b): involved in, IGI with Cx3cr1 (occurs in T cell; occurs in spinal cord; part of regulation of neuroinflammatory response) PMID:28052249
- Tril (TLR4 interactor with leucine-rich repeats): involved in, IBA; IEA; ISO

Further genes annotated to more specific terms (100):
- Calhm6 (calcium homeostasis modulator family member 6)
- Il4 (interleukin 4)
- Apoa2 (apolipoprotein A-II)
- Dhx36 (DEAH-box helicase 36)
- Nmur1 (neuromedin U receptor 1)
- Sirt1 (sirtuin 1)
- Spon2 (spondin 2, extracellular matrix protein)
- Cd55b (CD55 molecule, decay accelerating factor for complement B)
- Hmox1 (heme oxygenase 1)
- Tlr2 (toll-like receptor 2)
- Prkcz (protein kinase C, zeta)
- Cd96 (CD96 antigen)
- Xcl1 (chemokine (C motif) ligand 1)
- Tnfrsf14 (tumor necrosis factor receptor superfamily, member 14 (herpesvirus entry mediator))
- Sectm1a (secreted and transmembrane 1A)
- Tgfb1 (transforming growth factor, beta 1)
- Malt1 (MALT1 paracaspase)
- Ddx21 (DExD box helicase 21)
- Traf6 (TNF receptor-associated factor 6)
- Map3k7 (mitogen-activated protein kinase kinase kinase 7)
- Foxp3 (forkhead box P3)
- Hk1 (hexokinase 1)
- Sema7a (sema domain, immunoglobulin domain (Ig), and GPI membrane anchor, (semaphorin) 7A)
- Cd36 (CD36 molecule)
- Cuedc2 (CUE domain containing 2)
- Il1r1 (interleukin 1 receptor, type I)
- B2m (beta-2 microglobulin)
- Hfe (homeostatic iron regulator)
- Bst2 (bone marrow stromal cell antigen 2)
- Rigi (RNA sensor RIG-I)
- Htr2a (5-hydroxytryptamine (serotonin) receptor 2A)
- Il18 (interleukin 18)
- Angpt1 (angiopoietin 1)
- Bcl6 (B cell leukemia/lymphoma 6)
- Trpm4 (transient receptor potential cation channel, subfamily M, member 4)
- Clnk (cytokine-dependent hematopoietic cell linker)
- Nmu (neuromedin U)
- Cd7 (CD7 antigen)
- F2rl1 (F2R like trypsin receptor 1)
- Nod2 (nucleotide-binding oligomerization domain containing 2)
- Slamf1 (signaling lymphocytic activation molecule family member 1)
- Inava (innate immunity activator)
- Tnfsf4 (tumor necrosis factor (ligand) superfamily, member 4)
- Laptm5 (lysosomal-associated protein transmembrane 5)
- Ticam1 (TIR domain containing adaptor molecule 1)
- Gimap3 (GTPase, IMAP family member 3)
- Il18r1 (interleukin 18 receptor 1)
- Arg1 (arginase, liver)
- Fcer1g (Fc receptor, IgE, high affinity I, gamma polypeptide)
- Ifnb1 (interferon beta 1, fibroblast)
- Cd55 (CD55 molecule, decay accelerating factor for complement)
- Vsir (V-set immunoregulatory receptor)
- Jak3 (Janus kinase 3)
- Tlr3 (toll-like receptor 3)
- Ifng (interferon gamma)
- Tgfb3 (transforming growth factor, beta 3)
- Ccr2 (C-C motif chemokine receptor 2)
- Cd81 (CD81 antigen)
- Clec7a (C-type lectin domain family 7, member a)
- Nlrp3 (NLR family, pyrin domain containing 3)
- Cd226 (CD226 antigen)
- Smad7 (SMAD family member 7)
- Mavs (mitochondrial antiviral signaling protein)
- Irf5 (interferon regulatory factor 5)
- Il10 (interleukin 10)
- Fzd5 (frizzled class receptor 5)
- Nr4a3 (nuclear receptor subfamily 4, group A, member 3)
- Ffar2 (free fatty acid receptor 2)
- Trim6 (tripartite motif-containing 6)
- Dennd1b (DENN domain containing 1B)
- Il21 (interleukin 21)
- Traf2 (TNF receptor-associated factor 2)
- Kit (Kit proto-oncogene receptor tyrosine kinase)
- Ddx1 (DEAD box helicase 1)
- Gata3 (GATA binding protein 3)
- Rtn4 (reticulon 4)
- Rsad2 (radical S-adenosyl methionine domain containing 2)
- Sash3 (SAM and SH3 domain containing 3)
- Tbx21 (T-box 21)
- Cd160 (CD160 antigen)
- Tek (TEK receptor tyrosine kinase)
- Tlr9 (toll-like receptor 9)
- Sectm1b (secreted and transmembrane 1B)
- Sphk2 (sphingosine kinase 2)
- Tgfb2 (transforming growth factor, beta 2)
- Irak3 (interleukin-1 receptor-associated kinase 3)
- Mif (macrophage migration inhibitory factor (glycosylation-inhibiting factor))
- Il6 (interleukin 6)
- Il1b (interleukin 1 beta)
- Arid5a (AT-rich interaction domain 5A)
- Plcg2 (phospholipase C, gamma 2)
- Scimp (SLP adaptor and CSK interacting membrane protein)
- Apoa1 (apolipoprotein A-I)
- Lacc1 (laccase domain containing 1)
- Ffar3 (free fatty acid receptor 3)
- Tlr4 (toll-like receptor 4)
- Tnf (tumor necrosis factor)
- Gimap5 (GTPase, IMAP family member 5)
- Wnt5a (WNT family member 5A)
- Cd74 (CD74 antigen (invariant polypeptide of major histocompatibility complex, class II antigen-associated))
